Compound: RO 318425
Species: Homo sapiens
Database: Probes & Drugs

Targets (19):
- PRKCG (protein kinase C gamma): biochemical pActivity 8.12
- PRKCA (protein kinase C alpha): inhibitor; biochemical pActivity 8.06
- PRKCE (protein kinase C epsilon): biochemical pActivity 8.12
- PRKACA (protein kinase cAMP-activated catalytic subunit alpha): biochemical pActivity 5.55
- PRKACG (protein kinase cAMP-activated catalytic subunit gamma): biochemical pActivity 5.92
- PRKCZ (protein kinase C zeta): biochemical pActivity 8.12
- RPS6KA6 (ribosomal protein S6 kinase A6): inhibitor; biochemical pActivity 6.78
- PRKCI (protein kinase C iota): inhibitor; biochemical pActivity 5.79
- PRKCH (protein kinase C eta): biochemical pActivity 8.12
- RPS6KB1 (ribosomal protein S6 kinase B1): inhibitor; biochemical pActivity 6.37
- GSK3B (glycogen synthase kinase 3 beta): inhibitor; biochemical pActivity 6.91
- PRKCQ (protein kinase C theta): inhibitor; biochemical pActivity 7.17
- PRKD3 (protein kinase D3): biochemical pActivity 6.22
- PRKD1 (protein kinase D1): biochemical pActivity 6.22
- PRKCD (protein kinase C delta): inhibitor; biochemical pActivity 7.47
- PRKACB (protein kinase cAMP-activated catalytic subunit beta): biochemical pActivity 5.92
- MYLK (myosin light chain kinase): biochemical pActivity 5.43
- GSK3A (glycogen synthase kinase 3 alpha): inhibitor; biochemical pActivity 6.42
- PRKCB (protein kinase C beta): inhibitor; biochemical pActivity 7.52
